LIN7C (Homo sapiens): relations recorded in curated interaction databases

LIN7C interacts with ABCA1 (HPRD) [PMID 16192275]; ABLIM1 (IntAct/BioGRID) [PMID 26186194, 28514442, 33961781]; ABLIM2 (IntAct/BioGRID) [PMID 26186194, 28514442, 33961781]; ADAMTS1 (BioGRID) [PMID 33961781]; AMOT (IntAct/BioGRID) [PMID 19615732, 24366813]; AMOTL2 (IntAct/BioGRID) [PMID 24255178]; ANKRD49 (BioGRID) [PMID 33961781]; APBA1 (IntAct/BioGRID/HPRD) [PMID 14960569, 26186194, 28514442, 33961781]; APC (IntAct/BioGRID) [PMID 26186194, 28514442, 33961781]; ARAP2 (IntAct/BioGRID) [PMID 32203420]; ARHGAP29 (BioGRID) [PMID 32203420]; ARHGEF16 (BioGRID) [PMID 32203420]; ARHGEF26 (IntAct/BioGRID) [PMID 26186194, 28514442, 32203420, 33961781]; BAIAP2 (HPRD) [PMID 14596909]; BAP1 (BioGRID) [PMID 35446349]; BCL7B (BioGRID) [PMID 33961781]; C1orf174 (BioGRID) [PMID 33961781]; CAB39L (BioGRID) [PMID 33961781]; CALCOCO2 (BioGRID) [PMID 33545068]; CALM1 (BioGRID) [PMID 35271311]; CALM2 (BioGRID) [PMID 35271311]; CALM3 (BioGRID) [PMID 35271311]; CAPZA2 (IntAct/BioGRID) [PMID 26496610]; CAPZB (BioGRID) [PMID 35271311]; CASK (IntAct/BioGRID/HPRD) [PMID 14960569, 25852190, 26186194, 28514442, 32707033, 33961781].
LIN7C interacts with CD81 (IntAct) [PMID 32900848]; CFTR (IntAct/BioGRID) [PMID 17110338]; COPS5 (IntAct) [PMID 18850735]; CYSLTR2 (IntAct) [PMID 26617989]; DLG1 (IntAct/BioGRID/HPRD) [PMID 14960569, 26186194, 28514442, 33961781]; DLG4 (BioGRID) [PMID 33961781]; DLGAP4 (BioGRID) [PMID 33961781]; DNAJC5 (IntAct/BioGRID) [PMID 29997244]; DUSP10 (BioGRID) [PMID 28675297]; EFNB1 (BioGRID) [PMID 33961781]; EGFR (IntAct/BioGRID) [PMID 35384245]; ELAVL1 (BioGRID) [PMID 19322201]; EPHA4 (IntAct/BioGRID) [PMID 35384245]; EPHA5 (IntAct/BioGRID) [PMID 35384245]; EPHA7 (IntAct/BioGRID) [PMID 35384245]; EPHB2 (IntAct/BioGRID) [PMID 35384245]; ESR1 (IntAct/BioGRID) [PMID 31527615]; ESR2 (BioGRID) [PMID 29509190]; EZH2 (BioGRID) [PMID 36517590]; EZR (IntAct/BioGRID) [PMID 29568061]; FOXRED2 (IntAct/BioGRID) [PMID 22119785]; HNF4A (BIND) [PMID 14988562]; HSPA8 (BioGRID) [PMID 32687490]; HTR2C (IntAct/BioGRID/HPRD) [PMID 12006486, 28298427]; INTS12 (BioGRID) [PMID 33961781].
LIN7C interacts with KBTBD4 (BioGRID) [PMID 33417871]; KCNJ12 (BioGRID/HPRD) [PMID 14960569, 15024025]; KCNJ2 (IntAct) [PMID 32541000]; KCNJ4 (BioGRID/HPRD) [PMID 14960569, 15024025]; KIF26B (IntAct/BioGRID) [PMID 26186194, 26496610, 28514442, 33961781]; LAMP1 (IntAct/BioGRID) [PMID 29568061]; LATS2 (BioGRID) [PMID 24255178]; LIN7A (HPRD) [PMID 14960569]; LIN7B (IntAct/BioGRID) [PMID 26186194, 28514442, 33961781]; MAFB (BioGRID) [PMID 31822558]; MAPT (IntAct) [PMID 35063084]; MAX (BIND) [PMID 12808131]; MPDZ (IntAct/BioGRID) [PMID 26186194, 28514442, 33961781]; MPP2 (IntAct/BioGRID) [PMID 26186194, 28514442, 32296183, 33961781]; MPP3 (IntAct/BioGRID) [PMID 26186194, 28514442, 32296183, 33961781]; MPP7 (IntAct/BioGRID) [PMID 26186194, 28514442, 32296183, 33961781]; MTMR2 (BioGRID) [PMID 28675297]; MYC (BioGRID) [PMID 35013218]; MYCN (BioGRID) [PMID 35013218]; NF2 (BioGRID) [PMID 26549023]; NR3C1 (BioGRID) [PMID 31182584]; NSUN2 (IntAct/BioGRID) [PMID 28514442, 33961781]; NTRK3 (IntAct/BioGRID) [PMID 35384245]; PALS1 (IntAct/BioGRID) [PMID 24366813, 26186194, 28514442, 32296183, 33961781]; PALS2 (IntAct/BioGRID) [PMID 26186194, 28514442, 32296183, 33961781].
LIN7C interacts with PATJ (IntAct/BioGRID) [PMID 26186194, 28514442, 33961781]; PLCB3 (BioGRID) [PMID 33961781]; PPP1CC (BioGRID) [PMID 30344098]; PRKN (BioGRID) [PMID 32929329]; PXDC1 (IntAct/BioGRID) [PMID 26186194, 28514442, 33961781]; RABGAP1L (BioGRID) [PMID 33961781]; RAD18 (IntAct/BioGRID) [PMID 26496610]; RALBP1 (IntAct/BioGRID) [PMID 31980649]; RIOX2 (BioGRID) [PMID 33961781]; SLC16A11 (IntAct) [PMID 28666119]; SLC20A1 (IntAct/BioGRID) [PMID 28514442, 33961781]; SLC25A41 (BioGRID) [PMID 26186194]; SLC31A1 (BioGRID) [PMID 33961781]; SNTB2 (BioGRID) [PMID 33961781]; SPATA2 (IntAct/BioGRID) [PMID 19615732]; SRP9 (BioGRID) [PMID 35271311]; STK25 (BioGRID) [PMID 33961781]; TAF1 (BIND) [PMID 12808131]; TGOLN2 (IntAct/BioGRID) [PMID 29568061]; TIAM1 (BioGRID) [PMID 32203420]; TMEM17 (IntAct/BioGRID) [PMID 26638075]; TRIM67 (BioGRID) [PMID 36215168]; TUBA1A (IntAct) [PMID 27291054]; TUBB3 (IntAct) [PMID 27291054]; UIMC1 (IntAct/BioGRID) [PMID 19615732].
LIN7C interacts with VAV1 (BioGRID) [PMID 32203420]; WWC1 (BioGRID) [PMID 28720576]; WWP2 (BioGRID) [PMID 31048545]; XPO1 (BioGRID) [PMID 26673895]; YAP1 (IntAct/BioGRID) [PMID 24255178, 24366813, 25796446, 26933062, 27684187]; YES1 (IntAct/BioGRID) [PMID 32296183]; ZMYM1 (IntAct) [PMID 25852190]; ZRANB1 (BioGRID) [PMID 35944360].
LIN7C is in a complex with APBA1 (IntAct/CORUM) [PMID 9822620, 10846156, 14681455, 15863617]; CASK (IntAct/CORUM) [PMID 9822620, 10846156, 14681455, 15863617]; DLG1 (CORUM) [PMID 17237226]; MPP7 (CORUM) [PMID 17237226].